Gene set: Enhanced Skeletal Muscle Regeneration MP:0031318
Species: Mus musculus
Database: Enrichr library MGI Mammalian Phenotype Level 4 2024
Set type: genes associated with a phenotype
Resource: http://www.informatics.jax.org/

Genes (13):
- Asnsd1 (asparagine synthetase domain containing 1)
- Capn6 (calpain 6)
- Cd163 (CD163 antigen)
- Col15a1 (collagen, type XV, alpha 1)
- Creb1 (cAMP responsive element binding protein 1)
- Dmpk (dystrophia myotonica-protein kinase)
- Elmo2 (engulfment and cell motility 2)
- Gjd4 (gap junction protein, delta 4)
- Lama2 (laminin, alpha 2)
- Myoz1 (myozenin 1)
- Pfkm (phosphofructokinase, muscle)
- Stim1 (stromal interaction molecule 1)
- THUMPD3-AS1
